microRNA set: NONHSAG025370
Species: Homo sapiens
Database: miEAA, NPInter mature

microRNAs (46):
- hsa-miR-340-5p
- hsa-miR-135b-5p
- hsa-miR-449a
- hsa-miR-4458
- hsa-miR-330-3p
- hsa-miR-34c-5p
- hsa-miR-3666
- hsa-miR-876-5p
- hsa-miR-186-3p
- hsa-miR-92a-1-5p
- hsa-miR-224-5p
- hsa-miR-92b-3p
- hsa-miR-18a-3p
- hsa-miR-134-5p
- hsa-miR-301b-3p
- hsa-miR-410-3p
- hsa-miR-199b-5p
- hsa-miR-130b-3p
- hsa-miR-367-3p
- hsa-miR-429
- hsa-miR-200b-5p
- hsa-miR-532-3p
- hsa-miR-9-5p
- hsa-miR-877-3p
- hsa-miR-3167
- hsa-miR-299-3p
- hsa-miR-25-3p
- hsa-miR-301a-3p
- hsa-miR-152-3p
- hsa-miR-3118
- hsa-miR-326
- hsa-miR-18b-5p
- hsa-miR-7-2-3p
- hsa-miR-34a-3p
- hsa-miR-3129-5p
- hsa-miR-4500
- hsa-miR-363-5p
- hsa-miR-200c-3p
- hsa-miR-4735-5p
- hsa-miR-130a-3p
- hsa-miR-454-3p
- hsa-miR-449b-3p
- hsa-miR-491-3p
- hsa-miR-758-3p
- hsa-miR-199a-5p
- hsa-miR-4295
